protein digestion
Bos taurus, Gene Ontology annotations

The whole of the physical, chemical, and biochemical processes carried out by living organisms to break down ingested proteins into components that may be easily absorbed and directed into metabolism.

Identifier: GO:0044256
Parent terms: is a digestion
Aspect: biological process
Evidence codes: TAS traceable author statement

Genes annotated directly (1):
- TMPRSS15 (transmembrane serine protease 15): involved in, TAS PMID:6358222
